Organism: Gallus gallus
Source: Gene Ontology annotations
Aspect: biological process
Evidence codes: IEA electronic annotation; ISS sequence or structural similarity

Genes annotated directly (2):
- INHA (inhibin alpha subunit): involved in, IEA
- INHBA (inhibin beta A subunit): involved in, IEA; ISS

Further genes annotated to more specific terms (2):
- INHBB (inhibin beta B subunit)
- TGFB1 (transforming growth factor beta 1)

GO term: regulation of follicle-stimulating hormone secretion
Any process that modulates the frequency, rate or extent of the regulated release of follicle-stimulating hormone.
Identifier: GO:0046880
Synonyms: regulation of follicle stimulating hormone secretion; regulation of FSH secretion
Parent terms: is a regulation of gonadotropin secretion
Regulates: regulates follicle-stimulating hormone secretion
Child terms with annotated genes: positive regulation of follicle-stimulating hormone secretion (2); negative regulation of follicle-stimulating hormone secretion (1)
